GO term: negative regulation of TOR signaling
Species: Mus musculus
Database: Gene Ontology annotations
Description: Any process that stops, prevents, or reduces the frequency, rate or extent of TOR signaling.
Identifier: GO:0032007
Synonyms: down regulation of TOR signaling pathway; down-regulation of TOR signaling pathway; downregulation of TOR signaling pathway; negative regulation of target of rapamycin signaling pathway; negative regulation of target of rapamycin signalling pathway; negative regulation of TOR signaling pathway
Parent terms: is a regulation of TOR signaling; is a negative regulation of intracellular signal transduction
Regulates: negatively regulates TOR signaling
Child terms with annotated genes: negative regulation of TORC2 signaling (4); negative regulation of TORC1 signaling (71)
Aspect: biological process
Evidence codes: IBA biological aspect of ancestor; IDA direct assay; IEA electronic annotation; IGI genetic interaction; IMP mutant phenotype; ISO sequence orthology; ISS sequence or structural similarity

Genes annotated directly (31):
- Akt1s1 (AKT1 substrate 1): involved in, IEA; ISO
- Bmal1 (basic helix-loop-helix ARNT like 1): involved in, IMP PMID:24481314
- Cryba1 (crystallin, beta A1): involved in, ISO
- Ddit4 (DNA-damage-inducible transcript 4): acts upstream of or within, IMP PMID:18198340 | involved in, IBA; ISO; IEA
- Deptor (DEP domain containing MTOR-interacting protein): involved in, IEA; ISO
- Endog (endonuclease G): involved in, IMP PMID:33473107; IEA; ISO
- Epm2a (epilepsy, progressive myoclonic epilepsy, type 2 gene alpha): acts upstream of or within, ISO
- Flcn (folliculin): acts upstream of or within, IMP (negatively regulates TOR signaling) PMID:18182616; IMP (negatively regulates TOR signaling) PMID:18974783; IMP (negatively regulates TOR signaling) PMID:21258407
- Fnip1 (folliculin interacting protein 1): acts upstream of or within, IMP (negatively regulates TOR signaling) PMID:22608497
- Gsk3a (glycogen synthase kinase 3 alpha): involved in, IMP PMID:20516643; IBA; IEA
- Gsk3b (glycogen synthase kinase 3 beta): involved in, IGI with RNAcentral:URS0000554A4F_10090 (occurs in cardiac muscle cell) PMID:26160071; IBA; IEA
- Hif1a (hypoxia inducible factor 1, alpha subunit): acts upstream of or within, IMP (negatively regulates TOR signaling) PMID:20808783
- Mapkapk5 (MAP kinase-activated protein kinase 5): involved in, IDA PMID:21336308; IBA
- Minar1 (membrane integral NOTCH2 associated receptor 1): involved in, ISS; IBA; ISO; IEA
- Mtm1 (X-linked myotubular myopathy gene 1): acts upstream of or within, IMP (occurs in skeletal muscle tissue; negatively regulates TOR signaling) PMID:23695157
- Nprl3 (nitrogen permease regulator-like 3): involved in, IEA
- Pdcd6 (programmed cell death 6): involved in, ISS; IEA; ISO
- Prex1 (phosphatidylinositol-3,4,5-trisphosphate-dependent Rac exchange factor 1): involved in, IBA
- Prex2 (phosphatidylinositol-3,4,5-trisphosphate-dependent Rac exchange factor 2): involved in, IBA
- Prkaa1 (protein kinase, AMP-activated, alpha 1 catalytic subunit): involved in, IMP PMID:18439900
- Prkaa2 (protein kinase, AMP-activated, alpha 2 catalytic subunit): involved in, IMP PMID:18439900
- Rps6ka1 (ribosomal protein S6 kinase A1): involved in, ISO
- Sh3bp4 (SH3-domain binding protein 4): involved in, ISS; IBA; IEA; ISO
- Sirt1 (sirtuin 1): involved in, IMP PMID:20169165; IEA; ISO
- Tbc1d7 (TBC1 domain family, member 7): involved in, IMP PMID:22795129; IBA; IEA; ISO
- Tmem127 (transmembrane protein 127): involved in, IEA; ISO
- Tnfaip8l1 (tumor necrosis factor, alpha-induced protein 8-like 1): involved in, IDA PMID:21600655; IBA
- Tsc1 (TSC complex subunit 1): involved in, ISS (occurs in hippocampal neuron); IBA; ISO
- Tsc2 (TSC complex subunit 2): acts upstream of or within, IMP PMID:18198340 | involved in, IGI with UniProtKB:P49815 (part of anoikis) PMID:23778976; IEA; ISO
- Ubr1 (ubiquitin protein ligase E3 component n-recognin 1): involved in, ISS; IEA; ISO
- Ubr2 (ubiquitin protein ligase E3 component n-recognin 2): involved in, ISS; IEA; ISO

Further genes annotated to more specific terms (62):
- Ywhag (tyrosine 3-monooxygenase/tryptophan 5-monooxygenase activation protein, gamma polypeptide)
- Stk11 (serine/threonine kinase 11)
- Otub1 (OTU domain, ubiquitin aldehyde binding 1)
- Rnf167 (ring finger protein 167)
- Cul3 (cullin 3)
- Rbx1 (ring-box 1)
- Mapk3 (mitogen-activated protein kinase 3)
- Srms (src-related kinase lacking C-terminal regulatory tyrosine and N-terminal myristylation sites)
- Castor1 (cytosolic arginine sensor for mTORC1 subunit 1)
- Szt2 (SZT2 subunit of KICSTOR complex)
- Nlk (nemo like kinase)
- Klhl22 (kelch-like 22)
- Wdr24 (WD repeat domain 24)
- Peli1 (pellino 1)
- Akt1 (Akt serine/threonine kinase 1)
- Btrc (beta-transducin repeat containing protein)
- Rps6kb1 (ribosomal protein S6 kinase B1)
- Atxn3 (ataxin 3)
- Rnf152 (ring finger protein 152)
- Pten (phosphatase and tensin homolog)
- Mat2a (methionine adenosyltransferase 2A)
- Stambpl1 (STAM binding protein like 1)
- Usp4 (ubiquitin specific peptidase 4)
- Sting1 (stimulator of interferon response cGAMP interactor 1)
- Npc1 (NPC intracellular cholesterol transporter 1)
- Psenen (presenilin enhancer gamma secretase subunit)
- Nprl2 (NPR2 like, GATOR1 complex subunit)
- Tulp3 (TUB like protein 3)
- Mtor (mechanistic target of rapamycin kinase)
- Atm (ataxia telangiectasia mutated)
- Prkaca (protein kinase, cAMP dependent, catalytic, alpha)
- Tbk1 (TANK-binding kinase 1)
- Ube2w (ubiquitin-conjugating enzyme E2W (putative))
- Castor2 (cytosolic arginine sensor for mTORC1 subunit 2)
- Otud7b (OTU domain containing 7B)
- Itfg2 (integrin alpha FG-GAP repeat containing 2)
- Sesn1 (sestrin 1)
- Ywhaz (tyrosine 3-monooxygenase/tryptophan 5-monooxygenase activation protein, zeta polypeptide)
- Pim1 (Pim1, proto-oncogene, serine/threonine kinase)
- Prmt1 (protein arginine N-methyltransferase 1)
- Syk (spleen tyrosine kinase)
- Sesn3 (sestrin 3)
- Usp7 (ubiquitin specific peptidase 7)
- Sesn2 (sestrin 2)
- Cul1 (cullin 1)
- Kics2 (KICSTOR subunit 2)
- Src (src proto-oncogene, non-receptor tyrosine kinase)
- Samtor (S-adenosylmethionine sensor upstream of mTORC1)
- Gpr155 (G protein-coupled receptor 155)
- Depdc5 (DEP domain containing 5)
- Spaar (small regulatory polypeptide of amino acid response)
- Sar1b (secretion associated Ras related GTPase 1B)
- Csnk1a1 (casein kinase 1, alpha 1)
- Gabarap (gamma-aminobutyric acid receptor associated protein)
- Sar1a (secretion associated Ras related GTPase 1A)
- Ube2d1 (ubiquitin-conjugating enzyme E2D 1)
- Prkacb (protein kinase, cAMP dependent, catalytic, beta)
- Kptn (kaptin)
- Ube2n (ubiquitin-conjugating enzyme E2N)
- Alg13 (asparagine-linked glycosylation 13)
- Vhl (von Hippel-Lindau tumor suppressor)
- Ube3a (ubiquitin protein ligase E3A)
